Organism: Homo sapiens
Source: HumanCyc, ConsensusPathDB

Genes (3):
BHMT, BHMT2, MTR

Pathway: methionine salvage
